microRNA set: FKBP14
Species: Homo sapiens
Database: miEAA, NPInter mature

microRNAs (14):
hsa-miR-130a-3p, hsa-miR-32-3p, hsa-miR-1287-5p, hsa-miR-186-3p, hsa-miR-4310, hsa-miR-25-3p, hsa-miR-664a-3p, hsa-miR-367-3p, hsa-miR-103b, hsa-miR-92b-3p, hsa-miR-363-3p, hsa-miR-92a-1-5p, hsa-miR-6835-3p, hsa-miR-512-3p
